# MOS (MOS proto-oncogene, serine/threonine kinase)

Organism: Homo sapiens
Source: KEA3, STRING.bind library
Content: physical partners from STRING

Interacting proteins (13):
- A1BG-AS1 (A1BG antisense RNA 1)
- PDZD2 (PDZ domain containing 2)
- GRID2IP (Grid2 interacting protein)
- CYLD (CYLD lysine 63 deubiquitinase)
- IGDCC3 (immunoglobulin superfamily DCC subclass member 3)
- CASK (calcium/calmodulin dependent serine protein kinase)
- LNX1 (ligand of numb-protein X 1)
- PATJ (PATJ crumbs cell polarity complex component)
- SGK3 (serum/glucocorticoid regulated kinase family member 3)
- PDPK1 (3-phosphoinositide dependent protein kinase 1)
- DLG5 (discs large MAGUK scaffold protein 5)
- MAGI3 (membrane associated guanylate kinase, WW and PDZ domain containing 3)
- BIRC6 (baculoviral IAP repeat containing 6)
